Organism: Homo sapiens
Source: Enrichr library lncHUB lncRNA Co-Expression
Set type: genes whose expression correlates most with the named gene across public RNA-seq samples
Resource: https://amp.pharm.mssm.edu/lnchub/

Genes (100):
- APC2 (APC regulator of Wnt signaling pathway 2)
- PEA15 (proliferation and apoptosis adaptor protein 15)
- CERS1 (ceramide synthase 1)
- GAP43 (growth associated protein 43)
- MTSS2 (MTSS I-BAR domain containing 2)
- ADCY2 (adenylate cyclase 2)
- FAM168A (family with sequence similarity 168 member A)
- PCDHGA10 (protocadherin gamma subfamily A, 10)
- QKI (QKI, KH domain containing RNA binding)
- NOVA2 (NOVA alternative splicing regulator 2)
- DPYSL2 (dihydropyrimidinase like 2)
- PMP2 (peripheral myelin protein 2)
- FMN2 (formin 2)
- TSC22D4 (TSC22 domain family member 4)
- PCDHGA2 (protocadherin gamma subfamily A, 2)
- DIPK1C (divergent protein kinase domain 1C)
- KCNN3 (potassium calcium-activated channel subfamily N member 3)
- PCDHGB1 (protocadherin gamma subfamily B, 1)
- PCDHGA7 (protocadherin gamma subfamily A, 7)
- P2RY12 (purinergic receptor P2Y12)
- SLCO1C1 (solute carrier organic anion transporter family member 1C1)
- PCDHGB6 (protocadherin gamma subfamily B, 6)
- PCDHGB4 (protocadherin gamma subfamily B, 4)
- GPRC5B (G protein-coupled receptor class C group 5 member B)
- HEPN1 (hepatocellular carcinoma, down-regulated 1)
- JAKMIP2 (janus kinase and microtubule interacting protein 2)
- PCDHGA8 (protocadherin gamma subfamily A, 8)
- PCDHGA11 (protocadherin gamma subfamily A, 11)
- CLIP3 (CAP-Gly domain containing linker protein 3)
- CACNG7 (calcium voltage-gated channel auxiliary subunit gamma 7)
- IQCJ-SCHIP1 (IQCJ-SCHIP1 readthrough)
- PCDHGA3 (protocadherin gamma subfamily A, 3)
- CTNND2 (catenin delta 2)
- SNN (stannin)
- PCDHGB2 (protocadherin gamma subfamily B, 2)
- PCDHGA9 (protocadherin gamma subfamily A, 9)
- RFTN2 (raftlin family member 2)
- FGF1 (fibroblast growth factor 1)
- TMOD2 (tropomodulin 2)
- KIF1B (kinesin family member 1B)
- GFAP (glial fibrillary acidic protein)
- NDRG2 (NDRG family member 2)
- LSAMP (limbic system associated membrane protein)
- GRIK4 (glutamate ionotropic receptor kainate type subunit 4)
- PPP2R2B (protein phosphatase 2 regulatory subunit Bbeta)
- NTRK3 (neurotrophic receptor tyrosine kinase 3)
- GPM6A (glycoprotein M6A)
- PCDHGA1 (protocadherin gamma subfamily A, 1)
- SLC1A3 (solute carrier family 1 member 3)
- CLIP2 (CAP-Gly domain containing linker protein 2)
- APBA2 (amyloid beta precursor protein binding family A member 2)
- PCDHGB7 (protocadherin gamma subfamily B, 7)
- TUBB2B (tubulin beta 2B class IIb)
- RND2 (Rho family GTPase 2)
- DNER (delta/notch like EGF repeat containing)
- DTNA (dystrobrevin alpha)
- SCHIP1 (schwannomin interacting protein 1)
- NCAM1 (neural cell adhesion molecule 1)
- CDH20 (cadherin 20)
- NKAIN4 (sodium/potassium transporting ATPase interacting 4)
- HEPACAM (hepatic and glial cell adhesion molecule)
- MLC1 (modulator of VRAC current 1)
- SCRG1 (stimulator of chondrogenesis 1)
- MAPK8IP1 (mitogen-activated protein kinase 8 interacting protein 1)
- SYT11 (synaptotagmin 11)
- PCDHGA4 (protocadherin gamma subfamily A, 4)
- CADM4 (cell adhesion molecule 4)
- TTYH1 (tweety family member 1)
- PCDHGA5 (protocadherin gamma subfamily A, 5)
- FAM181B (family with sequence similarity 181 member B)
- CASTOR3P (CASTOR family member 3, pseudogene)
- PCDHGC4 (protocadherin gamma subfamily C, 4)
- PCDHGA12 (protocadherin gamma subfamily A, 12)
- LRRC4B (leucine rich repeat containing 4B)
- PCDHGB3 (protocadherin gamma subfamily B, 3)
- PCDHGB5 (protocadherin gamma subfamily B, 5)
- DCLK2 (doublecortin like kinase 2)
- RGMA (repulsive guidance molecule BMP co-receptor a)
- MIR9-1HG (MIR9-1 host gene)
- TRIM9 (tripartite motif containing 9)
- JAM2 (junctional adhesion molecule 2)
- SFXN5 (sideroflexin 5)
- BAALC (BAALC binder of MAP3K1 and KLF4)
- RFX4 (regulatory factor X4)
- ATP1B2 (ATPase Na+/K+ transporting subunit beta 2)
- DENND5A (DENN domain containing 5A)
- PCDHGA6 (protocadherin gamma subfamily A, 6)
- GPM6B (glycoprotein M6B)
- RAB41 (RAB41, member RAS oncogene family)
- GRIA3 (glutamate ionotropic receptor AMPA type subunit 3)
- DNAJC18 (DnaJ heat shock protein family (Hsp40) member C18)
- GPR37L1 (G protein-coupled receptor 37 like 1)
- KCNJ10 (potassium inwardly rectifying channel subfamily J member 10)
- PLEKHB1 (pleckstrin homology domain containing B1)
- APC (APC regulator of Wnt signaling pathway)
- FEZ1 (fasciculation and elongation protein zeta 1)
- B3GAT1 (beta-1,3-glucuronyltransferase 1)
- GDF1 (growth differentiation factor 1)
- PCDHGC5 (protocadherin gamma subfamily C, 5)
- NIM1K (NIM1 serine/threonine protein kinase)

Gene set: LINC01141
